# Guanylyltransferases (GUTF)

Organism: Drosophila melanogaster
Source: FlyBase gene groups

Members (4):
- Gmppb (GDP-mannose pyrophosphorylase B)
- CG3552 (uncharacterized protein)
- mRNA-cap (mRNA-capping-enzyme)
- THG (tRNA-histidine guanylyltransferase)

Identifier: FBgg0001248
Parent terms: subgroup of Nucleotidyltransferases (NUTF)
